Organism: Aspergillus nidulans FGSC A4
Source: Gene Ontology annotations
Aspect: biological process
Evidence codes: IBA biological aspect of ancestor

Genes annotated directly (1):
- ANIA_01688 (SMP-30/gluconolactonase/LRE family protein): involved in, IBA

Further genes annotated to more specific terms (2):
- ANIA_03065 (calmodulin-dependent protein kinase cmkB)
- ANIA_04189 (putative mitogen-activated protein kinase kinase mkkA)

GO term: regulation of calcium-mediated signaling
Any process that modulates the frequency, rate or extent of calcium-mediated signaling, the process in which a cell uses calcium ions to convert an extracellular signal into a response.
Identifier: GO:0050848
Synonyms: regulation of calcium-mediated signalling
Parent terms: is a regulation of intracellular signal transduction
Regulates: regulates calcium-mediated signaling
Child terms with annotated genes: negative regulation of calcium-mediated signaling (1); positive regulation of calcium-mediated signaling (1); regulation of calcineurin-mediated signaling (1)
